GO term: nuclear replication fork
Species: Canis lupus familiaris
Database: Gene Ontology annotations
Description: The Y-shaped region of a nuclear replicating DNA molecule, resulting from the separation of the DNA strands and in which the synthesis of new strands takes place. Also includes associated protein complexes.
Identifier: GO:0043596
Parent terms: is a replication fork; part of nuclear chromosome
Child terms with annotated genes: replication fork protection complex (2); nuclear replisome (19)
Aspect: cellular component
Evidence codes: IBA biological aspect of ancestor; IEA electronic annotation

Genes annotated directly (3):
- BAZ1B (bromodomain adjacent to zinc finger domain 1B): colocalizes with, IEA
- MUS81 (MUS81 structure-specific endonuclease subunit): is active in, IEA | located in, IEA
- PARP1 (poly(ADP-ribose) polymerase 1): is active in, IEA

Genes annotated directly: located in, IEA (8):
- HLTF (helicase like transcription factor)
- MMS22L (MMS22 like, DNA repair protein)
- PCNA (proliferating cell nuclear antigen)
- RAD51C (RAD51 paralog C)
- REV1 (REV1 DNA directed polymerase)
- SMARCAD1 (SWI/SNF-related, matrix-associated actin-dependent regulator of chromatin, subfamily a, containing DEAD/H box 1)
- TREX1 (three prime repair exonuclease 1)
- XRCC3 (X-ray repair cross complementing 3)

Genes annotated directly: is active in, IBA | located in, IEA (5):
TONSL, ZRANB3, WDHD1, ETAA1, SMARCAL1

Further genes annotated to more specific terms (19):
- TWNK (twinkle mtDNA helicase)
- POLD2 (DNA polymerase delta 2, accessory subunit)
- A0A8I3PSC0
- PLRG1 (pleiotropic regulator 1)
- PRIM1 (DNA primase subunit 1)
- TIMELESS (timeless circadian regulator)
- RPA3 (replication protein A3)
- RPA2 (replication protein A2)
- POLD4 (DNA polymerase delta 4, accessory subunit)
- XPA (XPA, DNA damage recognition and repair factor)
- CDC5L (cell division cycle 5 like)
- TIPIN (TIMELESS interacting protein)
- PRIM2 (DNA primase subunit 2)
- BCAS2 (BCAS2 pre-mRNA processing factor)
- A0A8I3NBB6
- POLA1 (DNA polymerase alpha 1, catalytic subunit)
- POLA2 (DNA polymerase alpha 2, accessory subunit)
- HELB (DNA helicase B)
- POLD3 (DNA polymerase delta 3, accessory subunit)
